Organism: Drosophila melanogaster
Source: FlyEnrichr library GO Biological Process 2018
Set type: genes annotated to a Gene Ontology biological process

Genes (22):
asun Cdk8 CG16790 CycC defl IntS1 IntS11 IntS12 IntS14 IntS2 IntS4 IntS6 IntS8 IntS9 Mtr3 omd Rrp4 Rrp40 Rrp42 Rrp45 Rrp46 Ski6

Gene set: snRNA 3'-end processing (GO:0034472)
